GO0046983 protein dimerization activity
Rattus norvegicus, miEAA, miRWalk GO mature

microRNAs (14):
- rno-miR-18a-5p
- rno-miR-30a-5p
- rno-miR-30c-5p
- rno-miR-499-5p
- rno-miR-383-5p
- rno-miR-96-5p
- rno-miR-338-3p
- rno-miR-29a-3p
- rno-miR-34a-5p
- rno-miR-29c-3p
- rno-miR-190a-5p
- rno-miR-182
- rno-miR-124-3p
- rno-miR-1-3p
